# EIF1AY

Organism: Homo sapiens
Source: miEAA, NPInter mature

microRNAs (49):
hsa-miR-124-3p, hsa-miR-1243, hsa-miR-1299, hsa-miR-135b-3p, hsa-miR-136-3p, hsa-miR-148a-3p, hsa-miR-15a-3p, hsa-miR-15b-3p, hsa-miR-15b-5p, hsa-miR-16-1-3p, hsa-miR-193a-3p, hsa-miR-194-5p, hsa-miR-195-3p, hsa-miR-20a-3p, hsa-miR-216a-3p, hsa-miR-27a-3p, hsa-miR-27b-3p, hsa-miR-29b-1-5p, hsa-miR-302c-3p, hsa-miR-3120-3p, hsa-miR-3167, hsa-miR-323a-3p, hsa-miR-33a-3p, hsa-miR-33b-3p, hsa-miR-362-3p,
hsa-miR-424-3p, hsa-miR-424-5p, hsa-miR-4275, hsa-miR-452-3p, hsa-miR-497-3p, hsa-miR-499a-3p, hsa-miR-500a-3p, hsa-miR-500b-5p, hsa-miR-501-3p, hsa-miR-506-3p, hsa-miR-511-5p, hsa-miR-515-3p, hsa-miR-519e-3p, hsa-miR-532-3p, hsa-miR-545-3p, hsa-miR-548p, hsa-miR-584-5p, hsa-miR-587, hsa-miR-590-3p, hsa-miR-630, hsa-miR-656-3p, hsa-miR-876-3p, hsa-miR-885-3p, hsa-miR-942-5p
